Organism: Homo sapiens
Source: Harmonizome dataset DisGeNET Gene-Disease Associations
Set type: disease
Association: gene-disease associations curated from genetic association studies
Measurement: genetic association by data aggregation from genome-wide association and other genetic association studies

Genes (9):
NONO CHDH CDK8 MYH7 AKAP12 GATA4 TPM1 NKX2-5 BMPR1A

Gene set: Ebstein Anomaly
A tricuspid valve disease that is a congenital heart defect in which the septal leaflet of the tricuspid valve is displaced towards the apex of the right ventricle of the heart. (Human Disease Ontology, DOID_14289)
Link: https://www.disgenet.org/browser/0/1/0/C0013481
